Organism: Homo sapiens
Source: Enrichr library Rummagene transcription factors
Set type: gene sets mined from supplementary tables of open-access papers
Resource: https://rummagene.com/

Genes (33):
CDKN2B, RICTOR, ATRX, HRAS, CYP2C9, ERG, INSR, PHF6, PIK3R5, BRCA2, VKORC1, TET2, MAP2K1, SRSF2, BCOR, AR, CYP2C19, KLF4, CYP2C18, MRE11, ABL2, CDKN2A, PBRM1, GATA1, MED12,
TSC1, FGFR3, CCND3, PTEN, NRAS, RUNX1, EGFR, SMAD3

Gene set: PMC9163061-41598 2022 13189 MOESM1 ESM.docx-1-ESR1 ESR1
Study: PMC9163061
